Organism: Homo sapiens
Source: Enrichr library DisGeNET
Set type: genes associated with a disease
Resource: https://www.disgenet.org

Genes (12):
BCOR, DZIP1L, EYA1, FRAS1, FREM2, GRIP1, NAA10, PKHD1, SALL4, SIX1, SIX5, TP63

Gene list: Renal hypoplasia/aplasia
